Gene set: PMC10247733-41408 2023 863 MOESM4 ESM.pdf-591-ZNF774 ZNF774
Species: Homo sapiens
Database: Enrichr library Rummagene transcription factors
Study: PMC10247733
Set type: gene sets mined from supplementary tables of open-access papers
Resource: https://rummagene.com/

Genes (456):
ABHD2 ABLIM1 ADGRG4 ADM AFAP1L1 AGER AKNA AKR7A2 AKR7A3 AKR7L ANKRD27 ANKRD60 ANXA11 AP2S1 AP5B1 APOA4 ARIH1 ARL14EP ARNT2 ASAH1 ASTE1 ASTN1 ATP6V0D1 ATP6V0D2 AXDND1
B3GLCT BBS10 BCL2L2 BDH2 BEST1 BEX4 BLTP3A BLVRB BMP2K BNIP1 BORCS8-MEF2B BPIFA2 BRWD1 BSCL2 BTBD6 C3 C5AR1 CAP2 CASKIN2 CASS4 CATSPER3 CBL CCDC184 CCIN CCL19
CCL2 CD40 CD6 CD86 CDC26 CDCA4 CDH11 CDH17 CDHR5 CEACAM16 CEP250 CERS5 CFAP251 CFAP65 CGNL1 CHFR CHRM2 CHRM4 CHTF18 CIZ1 CLPTM1L COL1A2 CORIN CR1 CR1L
CRADD CRLF2 CST9 CST9L CST9LP1 CTAGE1 CTAGE15 CTAGE4 CTAGE6 CTAGE8 CTAGE9 CTRC CYB5R3 CYP1B1 CYP27A1 DBX2 DCAF7 DDHD2 DEFA5 DHCR24 DHRS13 DHRS7B DHX40 DMBX1 DMRTC2
DNAI4 DNAJC24 DNAJC28 DNMT3B DQX1 EGR1 EHBP1 EIF4E2 EIF4EBP3 EIF4G2 ELK4 EP300 EPN1 ERCC6L2 ERH ERO1B ETV3 EVI2A EXO1 EXTL1 FAM114A2 FAM209A FAM209B FAM241A FANCM
FBRSL1 FBXO24 FGF2 FIZ1 FLRT2 FMN1 FOXD3 FOXN3 FRG2 FRG2B FRG2C FTL GAL3ST1 GDF7 GDPD5 GIN1 GJC2 GLIS1 GMPR2 GNG4 GNMT GPHRA GPHRB GPR21 GPR68
GRIA3 GTF2H4 GTSF1 H3-3A H3-5 HACD2 HARS2 HEMGN HEMK1 HERC4 HIP1R HNF4G HOXA3 HSPB7 HTATIP2 IFNK IGFBP3 IGFL2 IGFL3 IGFL4 IL17A IL23A IL33R IL34 IL3RA
ING4 IRX5 ISM1 ITGB1BP1 IZUMO1R IZUMO4 JAG1 JCAD KAT2B KCNJ15 KCNK3 KCNK7 KDELR1 KDM5C KDSR KIF1C KLHL42 KMO KRT24 KRT25 KRT40 KRTAP3-3 LEPROTL1 LIN28B LMNB1
LPAR3 LPIN1 LRATD2 LRCH1 LRFN1 LRRC30 LRWD1 LY96 LYRM4 MAGEE1 MAP3K14 MBD4 MECP2 MEF2B MEI1 MFAP3L MIA2 MIOX MLXIPL MMRN2 MOB1A MOCS2 MPP2 MRPL24 MTHFSD
MTMR1 MTX2 MYBPHL MYH7 NAP1L2 NAPSA NCKAP5 NDUFS6 NECAB3 NETO1 NFAT5 NHSL2 NINL NME1-NME2 NME2 NME2P1 NPFF NRXN3 NSG1 NTN5 NTSR2 NUDT1 NXPE2 ODAD4 OLFM1
OLFM2 OMA1 OMD OR10C1 OR13G1 OR2AG1 OR2AG2 OR4A15 OR4C45 OR51Q1 OR56A5 OR5H1 OR5H15 OR5H2 OR5H8 OR5M3 OTUD5 OTUD6A P4HA1 PARK7 PARPBP PATL1 PAX6 PCDHA3 PCSK4
PCYOX1 PDIA4 PDP2 PDZRN4 PEPD PGAM5 PGAP3 PGLYRP3 PIGH PLD4 PLS3 PMCH PMCHL1 PMCHL2 PODN POLB POLR2J POLR2J2 POLR2J3 POMGNT1 PPIG PPP1R3E PQBP1 PRDX3 PRKAR2A
PRKD2 PRKN PROC PROK2 PRPF18 PRSS48 PSKH1 PSMC3IP PTMS PTPN12 PTPN5 PTTG1 PTTG2 PTTG3P PXN RAB14 RAB27B RAD21L1 RASA4 RASA4B RBCK1 RBM11 RBM33 RCL1 RDH5
RFX8 RHCE RHD RNASET2 RNF19B ROR1 RTL8A RTL8B RTL8C RYR3 S1PR3 SAA1 SAA2 SACK1C SC5D SCAMP1 SCN3B SEC61B SERPINA6 SETMAR SEZ6 SGO2 SGPL1 SGTA SLC25A16
SLC25A33 SLC30A7 SLC4A3 SLC5A1 SLC7A7 SMARCAD1 SMG7 SNX4 SNX5 SOCS3 SORBS1 SPACA9 SPACDR SPAG11A SPAG11B SPIN4 SPINK6 SPRED2 SPTSSB SRGAP3 ST6GALNAC5 STC1 STK25 SUGCT SULT4A1
SUPV3L1 SYN2 TAAR9 TAFA2 TAS2R13 TBKBP1 TBX21 TBXA2R TCF21 TCF23 TCP11L2 THYN1 TMEM179 TMEM45A TNFRSF12A TNFRSF25 TNFSF13 TNFSF14 TNNI1 TP53INP2 TPSAB1 TPSB2 TRAF3 TRAF7 TRAPPC6B
TREH TRIM17 TRIM34 TRIM35 TRIM43 TRIM43B TRIM49 TRIM49B TRIM49C TRIM49D1 TRIM49D2 TRIM51 TRIM51G TRIM64 TRIM64B TRIM64C TRIM68 TRIM77 TRMT13 TRPM4 TSBP1 TYW5 U2AF1L4 UBA5 UBD
UBE2F UBE3C UGGT2 UGT1A1 UHMK1 UNC119 UNC45B VDAC2 VN1R2 VN1R3 VOPP1 VWA8 WBP2 WDR6 WFDC13 XPR1 ZBTB40 ZBTB7A ZC3H7B ZFAND4 ZFP42 ZFYVE19 ZKSCAN3 ZKSCAN4 ZNF136
ZNF189 ZNF213 ZNF32 ZNF365 ZNF518B ZNF821
